Organism: Canis lupus familiaris
Source: Gene Ontology annotations
Aspect: biological process
Evidence codes: IEA electronic annotation

Genes annotated directly (2):
- PRICKLE1 (prickle planar cell polarity protein 1): involved in, IEA
- NPR2 (natriuretic peptide receptor 2): involved in, IEA

GO term: post-anal tail morphogenesis
The process in which a post-anal tail is generated and organized. A post-anal tail is a muscular region of the body that extends posterior to the anus. The post-anal tail may aid locomotion and balance.
Identifier: GO:0036342
Parent terms: is a anatomical structure morphogenesis
